Microduplication Xp11.22p11.23 syndrome ORPHA:217377
Homo sapiens, Enrichr library Orphanet Augmented 2021

Set type: genes associated with a disease
Resource: http://www.orphadata.org/

Genes (101):
ARHGEF10L, SSH3, AGRN, NRBP2, PLPPR2, OSBPL5, ZDHHC1, ZBTB47, ZNF385A, LAMB2, MAPK3, RAB3IL1, RUSC2, THRA, PLEC, CMTM4, CUEDC1, NPDC1, PTPN23, DLG4, ZNF358, CEP170B, MINK1, PIP5K1C, SCAF1,
SLC6A8, BAIAP2, PRKACA, TIMP2, NDST1, IQCE, CDC42BPB, TRIM3, DAGLA, GAS6, TMEM63B, MICALL2, NCOR2, ANO8, CDC42EP1, OCRL, NHSL3, CLSTN1, PDXK, PRR12, ZNF205, ADAM15, PLXNB2, DVL1, NECTIN2,
SH3PXD2B, EPHX1, CTIF, NACC1, EPN1, NACC2, RAB11FIP5, TMEM184B, ARHGEF17, MTSS2, IQSEC2, WDFY3, BCL9L, CST3, AGAP3, PPP1R26, PLBD2, ABCA2, GAS2L1, CADM4, PLD3, EPB41L1, MAPRE3, SHISA4, LRP1,
CDC42EP4, SORBS3, FAM219A, LYNX1, APLP2, BCL2L2, SELENON, ATN1, PANX2, ZNF703, LRP3, SLC4A3, HDAC11, FAM20C, MLLT1, SHTN1, NHERF2, BAHCC1, GRINA, AP2A1, PACS2, NLGN2, ARHGEF11, SNX33, NIBAN2,
MAP3K6
